GO term: intracellularly cAMP-activated cation channel activity
Species: Sus scrofa
Database: Gene Ontology annotations
Description: Enables the transmembrane transfer of a cation by a channel that opens when intracellular cAMP has been bound by the channel complex or one of its constituent parts.
Identifier: GO:0005222
Synonyms: intracellular 3',5' cAMP activated cation channel activity; intracellular 3',5'-cAMP activated cation channel activity; intracellular adenosine 3',5'-cyclophosphate activated cation channel activity; intracellular cAMP activated cation channel activity; intracellular cAMP-activated cation channel activity; intracellular cyclic AMP activated cation channel activity
Parent terms: is a intracellularly cyclic nucleotide-activated monoatomic cation channel activity
Aspect: molecular function
Evidence codes: IBA biological aspect of ancestor; IEA electronic annotation

Genes annotated directly (8):
- CNGA2 (cyclic nucleotide gated channel subunit alpha 2): enables, IBA
- CNGA3 (cyclic nucleotide gated channel subunit alpha 3): enables, IBA; IEA
- CNGA4 (cyclic nucleotide gated channel subunit alpha 4): enables, IBA
- CNGB1 (cyclic nucleotide gated channel subunit beta 1): enables, IBA
- CNGB3 (cyclic nucleotide gated channel subunit beta 3): enables, IBA; IEA
- HCN1 (hyperpolarization activated cyclic nucleotide gated potassium channel 1): enables, IEA
- HCN2 (hyperpolarization activated cyclic nucleotide gated potassium and sodium channel 2): enables, IEA
- HCN4 (hyperpolarization activated cyclic nucleotide gated potassium channel 4): enables, IEA
